Gene set: MP_ABNORMAL_NIPPLE_MORPHOLOGY
Species: Mus musculus
Database: MSigDB 2026.2.Mm, Mammalian Phenotype Ontology
Description: any structural anomaly of the erectile projection at the apex of the mammary gland where the lactiferous ducts open
Exact source: MP:0006078

Members (7):
Apc, Rxfp1, Gli3, Lats1, Nrg3, Rln1, Hr
